congenital disorder of glycosylation In
Saccharomyces cerevisiae S288C, Alliance of Genome Resources disease annotations

A congenital disorder of glycosylation I that is characterized by poorly coordinated suck resulting in difficulty feeding and failure to thrive, myoclonic jerks with hypotonia and brisk reflexes progressing to a seizure disorder, roving eyes, developmental delay, poor to absent visual contact, and sensorineural hearing loss and has material basis in homozygous or compound heterozygous mutation in the RFT1 gene on chromosome 3p21.

Identifier: DOID:0080566
Synonyms: CDG1N; CDG In; CDGIn; congenital disorder of glycosylation 1n; congenital disorder of glycosylation, type 1N; congenital disorder of glycosylation, type In
Parent terms: is a congenital disorder of glycosylation type I; is a autosomal recessive disease
Evidence codes: IEA electronic annotation

Associated genes (1):
- RFT1 (glycolipid translocation protein): implicated via orthology, IEA based on RFT1 (Hsa)
